Phenotype: absent a-wave
Species: Mus musculus
Database: Mouse Genome Informatics, Mammalian Phenotype annotations of single-gene genotypes
Description: absence of the wave in the electroretinogram that reflects the health of the outer layers of the retina, which includes the rod and cone cell bodies
Identifier: MP:0014658
Parent terms: is a abnormal electroretinogram waveform feature

Genes whose perturbation gives this phenotype (5):
- Rho (rhodopsin): Rho<tm1Jlem>/Rho<tm1Jlem> PMID:22809998
- rd24: rd24/rd24
- Cnga1 (cyclic nucleotide gated channel alpha 1): Cnga1<m1Mhda>/Cnga1<m1Mhda> PMID:36115851
- Prom1 (prominin 1): Prom1<rd19>/Prom1<rd19>
- Prph2 (peripherin 2): Prph2<Rd2>/Prph2<Rd2> PMID:25001182
